# pseudohypoaldosteronism

Organism: Rattus norvegicus
Source: Alliance of Genome Resources disease annotations
Evidence codes: IEA electronic annotation

A heterogeneous group of disorders characterized by renal electrolyte transport dysfunctions. Congenital forms are rare autosomal disorders characterized by neonatal hypertension, HYPERKALEMIA, increased RENIN activity and ALDOSTERONE concentration. The Type I features HYPERKALEMIA with sodium wasting; Type II, HYPERKALEMIA without sodium wasting. Pseudohypoaldosteronism can be the result of a defective renal electrolyte transport protein or acquired after KIDNEY TRANSPLANTATION.

Associated genes (11):
- Scnn1b (sodium channel epithelial 1 subunit beta): implicated via orthology, IEA based on SCNN1B (Hsa)
- Scnn1a (sodium channel epithelial 1 subunit alpha): implicated via orthology, IEA based on SCNN1A (Hsa)
- Wnk2 (WNK lysine deficient protein kinase 2): implicated via orthology, IEA based on Wnk (Dme), wnk-1 (Cel)
- Wnk1 (WNK lysine deficient protein kinase 1): implicated via orthology, IEA based on WNK1 (Hsa), Wnk (Dme), wnk-1 (Cel)
- Stk39 (serine threonine kinase 39): implicated via orthology, IEA based on Stk39 (Mmu)
- Wnk4 (WNK lysine deficient protein kinase 4): implicated via orthology, IEA based on WNK4 (Hsa), Wnk (Dme), Wnk4 (Mmu), wnk-1 (Cel)
- Cul3 (cullin 3): implicated via orthology, IEA based on CUL3 (Hsa), Cul3 (Mmu)
- Scnn1g (sodium channel epithelial 1 subunit gamma): implicated via orthology, IEA based on SCNN1G (Hsa)
- Wnk3 (WNK lysine deficient protein kinase 3): implicated via orthology, IEA based on Wnk (Dme), wnk-1 (Cel)
- Klhl3 (kelch-like family member 3): implicated via orthology, IEA based on KLHL3 (Hsa), Klhl3 (Mmu)
- Nr3c2 (nuclear receptor subfamily 3, group C, member 2): implicated via orthology, IEA based on NR3C2 (Hsa)

Identifier: DOID:4479
Synonyms: familial hyperpotassemia and hypertension; Familial Hypertensive Hyperkalemia; Familial Hypertensive Hyperkalemias; Pseudohypoaldosteronisms
Parent terms: is a renal tubular transport disease
Child terms with annotated genes: autosomal recessive pseudohypoaldosteronism type 1 (2); autosomal dominant pseudohypoaldosteronism type 1 (1)
